Phenotype: haploinsufficient (part 12 of 12)
Species: Saccharomyces cerevisiae S288C
Database: Saccharomyces Genome Database phenotype annotations
Description: The heterozygous diploid displays a decreased growth rate relative to a diploid that is homozygous wild type at that locus.
Identifier: APO:0000152
Parent terms: is a fitness
Child terms with annotated genes: haploinsufficient (NVP-BHS345) (21)
Aspect: observable

Genes whose perturbation gives this phenotype, continued:
- HSP10: null, heterozygous diploid, systematic mutation set PMID:29768403
- ARG1: null, heterozygous diploid, competitive growth, turbidostat growth in FPM medium, Relative growth score: -0.0047 PMID:22244311
- RPS14A: null, heterozygous diploid, competitive growth, turbidostat growth in FPM medium, Relative growth score: -0.0099 PMID:22244311
- CQD2: null, heterozygous diploid, competitive growth, turbidostat growth in FPM medium, Relative growth score: -0.003 PMID:22244311
- SGT1: null, heterozygous diploid, systematic mutation set PMID:29768403
- GUS1 (glutamate--tRNA ligase GUS1): null, heterozygous diploid, systematic mutation set PMID:29768403
- SSO1: null, heterozygous diploid, competitive growth, turbidostat growth in FPM medium, Relative growth score: -0.008 PMID:22244311
- YBR124W: null, heterozygous diploid, systematic mutation set PMID:29768403
- NOP19: null, heterozygous diploid, competitive growth, turbidostat growth in FPM medium, Relative growth score: -0.0042 PMID:22244311
- YBR089W: null, heterozygous diploid, systematic mutation set PMID:29768403
- UBR2: null, heterozygous diploid, competitive growth, turbidostat growth in FPM medium, Relative growth score: -0.0073 PMID:22244311
- DCP1: null, heterozygous diploid, systematic mutation set PMID:29768403
- IGD1: null, heterozygous diploid, competitive growth, turbidostat growth in FPM medium, Relative growth score: -0.0043 PMID:22244311
- NUP1: null, heterozygous diploid, systematic mutation set PMID:29768403
- GCV2: null, heterozygous diploid, competitive growth, turbidostat growth in FPM medium, Relative growth score: -0.0117 PMID:22244311
- MSN2: null, heterozygous diploid, competitive growth, turbidostat growth in FPM medium, Relative growth score: -0.0055 PMID:22244311
- YCK2: null, heterozygous diploid, competitive growth, turbidostat growth in FPM medium, Relative growth score: -0.0048 PMID:22244311
- ZRT1: null, heterozygous diploid, competitive growth, turbidostat growth in FPM medium, Relative growth score: -0.0064 PMID:22244311
- SPC97: null, heterozygous diploid, competitive growth PMID:15716499; null, heterozygous diploid, competitive growth, turbidostat growth in FPM medium, Relative growth score: -0.0099 PMID:22244311; null, heterozygous diploid, systematic mutation set PMID:29768403
- UTP9: null, heterozygous diploid, competitive growth PMID:15716499; null, heterozygous diploid, competitive growth, turbidostat growth in FPM medium, Relative growth score: -0.0071 PMID:22244311
- ATG33: null, heterozygous diploid, competitive growth, turbidostat growth in FPM medium, Relative growth score: -0.0032 PMID:22244311
- SRM1: null, heterozygous diploid, competitive growth, turbidostat growth in FPM medium, Relative growth score: -0.0061 PMID:22244311
- RPO31: null, heterozygous diploid, competitive growth, turbidostat growth in FPM medium, Relative growth score: -0.0096 PMID:22244311; null, heterozygous diploid, systematic mutation set PMID:29768403
- SNF11 (Snf11p): null, heterozygous diploid, competitive growth, turbidostat growth in FPM medium, Relative growth score: -0.0051 PMID:22244311
- RPS1A (40S ribosomal protein eS1 RPS1A): null, heterozygous diploid, competitive growth PMID:15716499
- NAF1: null, heterozygous diploid, competitive growth, turbidostat growth in FPM medium, Relative growth score: -0.0022 PMID:22244311; null, heterozygous diploid, systematic mutation set PMID:29768403
- RPL6A: null, heterozygous diploid, competitive growth PMID:15716499; null, heterozygous diploid, competitive growth, turbidostat growth in FPM medium, Relative growth score: -0.0215 PMID:22244311
- RNQ1: null, heterozygous diploid, competitive growth, conditions that mimic Phase I of a batch fermentation (equiv PMID:24040173; null, heterozygous diploid, competitive growth, conditions that mimic Phase II of a batch fermentation (equi PMID:24040173
- VBA2: null, heterozygous diploid, competitive growth, turbidostat growth in FPM medium, Relative growth score: -0.0096 PMID:22244311
- GGA2: null, heterozygous diploid, competitive growth, conditions that mimic Phase II of a batch fermentation (equi PMID:24040173
- YNL266W: null, heterozygous diploid, competitive growth, turbidostat growth in FPM medium, Relative growth score: -0.0023 PMID:22244311
- ENP1: null, heterozygous diploid, competitive growth PMID:15716499
- ROK1: null, heterozygous diploid, competitive growth, turbidostat growth in FPM medium, Relative growth score: -0.0064 PMID:22244311; null, heterozygous diploid, competitive growth, conditions that mimic Phase I of a batch fermentation (equiv PMID:24040173; null, heterozygous diploid, systematic mutation set PMID:29768403
- EDC3: null, heterozygous diploid, competitive growth, turbidostat growth in FPM medium, Relative growth score: -0.0027 PMID:22244311
- EAF3: null, heterozygous diploid, competitive growth, turbidostat growth in FPM medium, Relative growth score: -0.0036 PMID:22244311
- YSP3: null, heterozygous diploid, competitive growth, turbidostat growth in FPM medium, Relative growth score: -0.0055 PMID:22244311
- FMP16: null, heterozygous diploid, competitive growth, turbidostat growth in FPM medium, Relative growth score: -0.0038 PMID:22244311
- MEI4: null, heterozygous diploid, competitive growth, turbidostat growth in FPM medium, Relative growth score: -0.0053 PMID:22244311
- PRM1: null, heterozygous diploid, competitive growth, turbidostat growth in FPM medium, Relative growth score: -0.004 PMID:22244311
- YPK9: null, heterozygous diploid, competitive growth, turbidostat growth in FPM medium, Relative growth score: -0.0047 PMID:22244311
- TAF13: null, heterozygous diploid, systematic mutation set PMID:29768403
- ERG6 (sterol 24-C-methyltransferase): null, heterozygous diploid, competitive growth, turbidostat growth in FPM medium, Relative growth score: -0.0069 PMID:22244311
- KXD1: null, heterozygous diploid, competitive growth, turbidostat growth in FPM medium, Relative growth score: -0.0033 PMID:22244311
- NIP100: null, heterozygous diploid, competitive growth, turbidostat growth in FPM medium, Relative growth score: -0.0025 PMID:22244311
- SOD1 (superoxide dismutase SOD1): null, heterozygous diploid, competitive growth, turbidostat growth in FPM medium, Relative growth score: -0.0054 PMID:22244311
- UTR5: null, heterozygous diploid, competitive growth PMID:15716499; null, heterozygous diploid, competitive growth, turbidostat growth in FPM medium, Relative growth score: -0.0195 PMID:22244311; null, heterozygous diploid, systematic mutation set PMID:29768403
- STP1: null, heterozygous diploid, competitive growth, turbidostat growth in FPM medium, Relative growth score: -0.0101 PMID:22244311
- THI12: null, heterozygous diploid, competitive growth, turbidostat growth in FPM medium, Relative growth score: -0.0065 PMID:22244311
- GRX2: null, heterozygous diploid, competitive growth, turbidostat growth in FPM medium, Relative growth score: -0.0063 PMID:22244311
- YMR114C: null, heterozygous diploid, competitive growth, turbidostat growth in FPM medium, Relative growth score: -0.0049 PMID:22244311
- PRS1: null, heterozygous diploid, competitive growth, turbidostat growth in FPM medium, Relative growth score: -0.0054 PMID:22244311
- UTP23: null, heterozygous diploid, competitive growth, turbidostat growth in FPM medium, Relative growth score: -0.0034 PMID:22244311; null, heterozygous diploid, systematic mutation set PMID:29768403
- SDO1: null, heterozygous diploid, systematic mutation set PMID:29768403
- IMA1: null, heterozygous diploid, competitive growth, turbidostat growth in FPM medium, Relative growth score: -0.0031 PMID:22244311
- YLR349W: null, heterozygous diploid, competitive growth, turbidostat growth in FPM medium, Relative growth score: -0.0048 PMID:22244311
- CBF5 (pseudouridine synthase CBF5): null, heterozygous diploid, systematic mutation set PMID:29768403
- YGR151C: null, heterozygous diploid, competitive growth, turbidostat growth in FPM medium, Relative growth score: -0.0049 PMID:22244311
- DSN1: null, heterozygous diploid, competitive growth, turbidostat growth in FPM medium, Relative growth score: -0.0042 PMID:22244311; null, heterozygous diploid, systematic mutation set PMID:29768403
- MAK21: null, heterozygous diploid, systematic mutation set PMID:29768403
- HKR1: null, heterozygous diploid, competitive growth, turbidostat growth in FPM medium, Relative growth score: -0.0028 PMID:22244311
- TDA7: null, heterozygous diploid, competitive growth, turbidostat growth in FPM medium, Relative growth score: -0.0032 PMID:22244311
- STH1: null, heterozygous diploid, competitive growth PMID:15716499
- YBR226C: null, heterozygous diploid, competitive growth, conditions that mimic Phase I of a batch fermentation (equiv PMID:24040173
- MRPL32: null, heterozygous diploid, competitive growth, turbidostat growth in FPM medium, Relative growth score: -0.0046 PMID:22244311
- MGA1: null, heterozygous diploid, competitive growth, turbidostat growth in FPM medium, Relative growth score: -0.0057 PMID:22244311
- AIM21: null, heterozygous diploid, competitive growth, turbidostat growth in FPM medium, Relative growth score: -0.0035 PMID:22244311
- VMA7: null, heterozygous diploid, competitive growth, turbidostat growth in FPM medium, Relative growth score: -0.006 PMID:22244311
- IRC22: null, heterozygous diploid, competitive growth, turbidostat growth in FPM medium, Relative growth score: -0.003 PMID:22244311
- ATO3: null, heterozygous diploid, competitive growth, conditions that mimic Phase II of a batch fermentation (equi PMID:24040173
- YPK2: null, heterozygous diploid, competitive growth, turbidostat growth in FPM medium, Relative growth score: -0.0032 PMID:22244311
- PHO23: null, heterozygous diploid, competitive growth, turbidostat growth in FPM medium, Relative growth score: -0.0067 PMID:22244311
- SPB1: null, heterozygous diploid, competitive growth, turbidostat growth in FPM medium, Relative growth score: -0.0047 PMID:22244311
- PAU4: null, heterozygous diploid, competitive growth, turbidostat growth in FPM medium, Relative growth score: -0.0035 PMID:22244311
- APL6 (AP-3 complex subunit beta): null, heterozygous diploid, competitive growth, turbidostat growth in FPM medium, Relative growth score: -0.0066 PMID:22244311
- YER188W: null, heterozygous diploid, competitive growth, turbidostat growth in FPM medium, Relative growth score: -0.0179 PMID:22244311
- HSU1: null, heterozygous diploid, competitive growth, turbidostat growth in FPM medium, Relative growth score: -0.0024 PMID:22244311
- YLR225C: null, heterozygous diploid, competitive growth, turbidostat growth in FPM medium, Relative growth score: -0.0084 PMID:22244311
- MRS6: null, heterozygous diploid, competitive growth, turbidostat growth in FPM medium, Relative growth score: -0.0052 PMID:22244311; null, heterozygous diploid, systematic mutation set PMID:29768403
- SEC7: null, heterozygous diploid, systematic mutation set PMID:29768403
- MFB1: null, heterozygous diploid, competitive growth, turbidostat growth in FPM medium, Relative growth score: -0.0048 PMID:22244311
- NUP100: null, heterozygous diploid, competitive growth, turbidostat growth in FPM medium, Relative growth score: -0.0036 PMID:22244311
- SIR2: null, heterozygous diploid, competitive growth, turbidostat growth in FPM medium, Relative growth score: -0.0068 PMID:22244311
- ZWF1: null, heterozygous diploid, competitive growth, turbidostat growth in FPM medium, Relative growth score: -0.0035 PMID:22244311
- GUA1 (GMP synthase (glutamine-hydrolyzing)): null, heterozygous diploid, competitive growth, conditions that mimic Phase I of a batch fermentation (equiv PMID:24040173
- ALG1: null, heterozygous diploid, systematic mutation set PMID:29768403
- YHL026C: null, heterozygous diploid, competitive growth, turbidostat growth in FPM medium, Relative growth score: -0.0044 PMID:22244311
- NEO1: null, heterozygous diploid, systematic mutation set PMID:29768403
- HTZ1: null, heterozygous diploid, competitive growth, turbidostat growth in FPM medium, Relative growth score: -0.0032 PMID:22244311
- SDH2: null, heterozygous diploid, competitive growth, turbidostat growth in FPM medium, Relative growth score: -0.0054 PMID:22244311
- CLB4: null, heterozygous diploid, competitive growth, turbidostat growth in FPM medium, Relative growth score: -0.0049 PMID:22244311
- BDF1: null, heterozygous diploid, competitive growth, turbidostat growth in FPM medium, Relative growth score: -0.0036 PMID:22244311
- YLR415C: null, heterozygous diploid, competitive growth, turbidostat growth in FPM medium, Relative growth score: -0.006 PMID:22244311
- HRD1: null, heterozygous diploid, competitive growth, turbidostat growth in FPM medium, Relative growth score: -0.0061 PMID:22244311
- CNS1: null, heterozygous diploid, systematic mutation set PMID:29768403
- YFR035C: null, heterozygous diploid, competitive growth, turbidostat growth in FPM medium, Relative growth score: -0.0034 PMID:22244311
- ADE16: null, heterozygous diploid, competitive growth, turbidostat growth in FPM medium, Relative growth score: -0.0048 PMID:22244311
- PTR3: null, heterozygous diploid, systematic mutation set PMID:29768403
- MLC1 (Mlc1p): null, classical genetics PMID:9700160
- EAP1 (Eap1p): null, heterozygous diploid, competitive growth, turbidostat growth in FPM medium, Relative growth score: -0.0027 PMID:22244311
- NFS1: null, heterozygous diploid, competitive growth, conditions that mimic Phase I of a batch fermentation (equiv PMID:24040173; null, heterozygous diploid, systematic mutation set PMID:29768403
- MRPS18: null, heterozygous diploid, competitive growth, turbidostat growth in FPM medium, Relative growth score: -0.0032 PMID:22244311
- RPL31A: null, heterozygous diploid, competitive growth PMID:15716499
- NAN1: null, heterozygous diploid, competitive growth, turbidostat growth in FPM medium, Relative growth score: -0.0031 PMID:22244311
- YAP1802: null, heterozygous diploid, competitive growth, turbidostat growth in FPM medium, Relative growth score: -0.0037 PMID:22244311
- APM4: null, heterozygous diploid, competitive growth, conditions that mimic Phase II of a batch fermentation (equi PMID:24040173
- RPC82: null, heterozygous diploid, competitive growth, turbidostat growth in FPM medium, Relative growth score: -0.0075 PMID:22244311
- YCR013C: null, heterozygous diploid, competitive growth, conditions that mimic Phase I of a batch fermentation (equiv PMID:24040173; null, heterozygous diploid, systematic mutation set PMID:29768403
- YCG1: null, heterozygous diploid, systematic mutation set PMID:29768403
- RPS9B: null, heterozygous diploid, competitive growth PMID:15716499; null, heterozygous diploid, competitive growth, turbidostat growth in FPM medium, Relative growth score: -0.0147 PMID:22244311
- PUB1: null, heterozygous diploid, competitive growth, turbidostat growth in FPM medium, Relative growth score: -0.0063 PMID:22244311
- MGL2: null, heterozygous diploid, competitive growth, turbidostat growth in FPM medium, Relative growth score: -0.0062 PMID:22244311
- SNA2: null, heterozygous diploid, competitive growth, turbidostat growth in FPM medium, Relative growth score: -0.0053 PMID:22244311
- YGR266W: null, heterozygous diploid, competitive growth, turbidostat growth in FPM medium, Relative growth score: -0.0052 PMID:22244311
- MVD1: null, heterozygous diploid, systematic mutation set PMID:29768403
- SSQ1: null, heterozygous diploid, competitive growth, turbidostat growth in FPM medium, Relative growth score: -0.0054 PMID:22244311
- NAB6: null, heterozygous diploid, competitive growth, turbidostat growth in FPM medium, Relative growth score: -0.0094 PMID:22244311; null, heterozygous diploid, competitive growth, conditions that mimic Phase I of a batch fermentation (equiv PMID:24040173
- MET32: null, heterozygous diploid, competitive growth, conditions that mimic Phase I of a batch fermentation (equiv PMID:24040173
- YJL086C: null, heterozygous diploid, competitive growth, turbidostat growth in FPM medium, Relative growth score: -0.0024 PMID:22244311
- TBF1: null, heterozygous diploid, competitive growth, turbidostat growth in FPM medium, Relative growth score: -0.0188 PMID:22244311
- CTM1: null, heterozygous diploid, competitive growth, turbidostat growth in FPM medium, Relative growth score: -0.0043 PMID:22244311
- SFI1: null, heterozygous diploid, systematic mutation set PMID:29768403
- CCW12: null, heterozygous diploid, competitive growth, turbidostat growth in FPM medium, Relative growth score: -0.0072 PMID:22244311
- UFD1: null, heterozygous diploid, systematic mutation set PMID:29768403
- PUL4: null, heterozygous diploid, competitive growth, turbidostat growth in FPM medium, Relative growth score: -0.0038 PMID:22244311
- PBS2: null, heterozygous diploid, competitive growth, turbidostat growth in FPM medium, Relative growth score: -0.0092 PMID:22244311
- BRX1: null, heterozygous diploid, competitive growth, turbidostat growth in FPM medium, Relative growth score: -0.0059 PMID:22244311
- RSM10: null, heterozygous diploid, competitive growth, turbidostat growth in FPM medium, Relative growth score: -0.0042 PMID:22244311; null, heterozygous diploid, systematic mutation set PMID:29768403
- SCS3 (fatty acyl-CoA diphosphatase): null, heterozygous diploid, competitive growth, turbidostat growth in FPM medium, Relative growth score: -0.0061 PMID:22244311
- YCR085W: null, heterozygous diploid, competitive growth, turbidostat growth in FPM medium, Relative growth score: -0.0176 PMID:22244311
- YNL179C: null, heterozygous diploid, competitive growth, conditions that mimic Phase I of a batch fermentation (equiv PMID:24040173
- ATG21: null, heterozygous diploid, competitive growth, turbidostat growth in FPM medium, Relative growth score: -0.0065 PMID:22244311
- UBC1: null, heterozygous diploid, systematic mutation set PMID:29768403
- VPS69: null, heterozygous diploid, competitive growth, turbidostat growth in FPM medium, Relative growth score: -0.0057 PMID:22244311
- IRC9: null, heterozygous diploid, competitive growth, turbidostat growth in FPM medium, Relative growth score: -0.0045 PMID:22244311
- EST1: null, heterozygous diploid, competitive growth, turbidostat growth in FPM medium, Relative growth score: -0.0036 PMID:22244311
- ARD1: null, heterozygous diploid, competitive growth, turbidostat growth in FPM medium, Relative growth score: -0.0054 PMID:22244311
- GPI1: null, heterozygous diploid, systematic mutation set PMID:29768403
- NAT3: null, heterozygous diploid, competitive growth PMID:15716499; null, heterozygous diploid, competitive growth, turbidostat growth in FPM medium, Relative growth score: -0.0089 PMID:22244311
- GSP2: null, heterozygous diploid, competitive growth, turbidostat growth in FPM medium, Relative growth score: -0.0057 PMID:22244311
- GIT1: null, heterozygous diploid, competitive growth, turbidostat growth in FPM medium, Relative growth score: -0.0076 PMID:22244311
- ACS2 (acetate--CoA ligase ACS2): null, heterozygous diploid, competitive growth, turbidostat growth in FPM medium, Relative growth score: -0.0054 PMID:22244311
- PRP9: null, heterozygous diploid, systematic mutation set PMID:29768403
- GCD11: null, heterozygous diploid, competitive growth, conditions that mimic Phase I of a batch fermentation (equiv PMID:24040173
- YCR043C (uncharacterized protein): null, heterozygous diploid, competitive growth, turbidostat growth in FPM medium, Relative growth score: -0.0159 PMID:22244311
- GDH1: null, heterozygous diploid, competitive growth, turbidostat growth in FPM medium, Relative growth score: -0.0026 PMID:22244311
- RPS11A: null, heterozygous diploid, competitive growth PMID:15716499; null, heterozygous diploid, competitive growth, turbidostat growth in FPM medium, Relative growth score: -0.0098 PMID:22244311
- ARP7: null, heterozygous diploid, competitive growth PMID:15716499; null, heterozygous diploid, competitive growth, turbidostat growth in FPM medium, Relative growth score: -0.0072 PMID:22244311; null, heterozygous diploid, systematic mutation set PMID:29768403
- FDO1: null, heterozygous diploid, competitive growth, turbidostat growth in FPM medium, Relative growth score: -0.0044 PMID:22244311
- YOR325W: null, heterozygous diploid, competitive growth, turbidostat growth in FPM medium, Relative growth score: -0.0029 PMID:22244311
- GTR1: null, heterozygous diploid, competitive growth, turbidostat growth in FPM medium, Relative growth score: -0.0091 PMID:22244311
- SEC39: null, heterozygous diploid, systematic mutation set PMID:29768403
- COX17: null, heterozygous diploid, competitive growth, turbidostat growth in FPM medium, Relative growth score: -0.0179 PMID:22244311
- HOI1: null, heterozygous diploid, competitive growth, turbidostat growth in FPM medium, Relative growth score: -0.0037 PMID:22244311
- YNK1: null, heterozygous diploid, competitive growth, turbidostat growth in FPM medium, Relative growth score: -0.0052 PMID:22244311
- SUB1: null, heterozygous diploid, competitive growth, turbidostat growth in FPM medium, Relative growth score: -0.0118 PMID:22244311
- DSL1: null, heterozygous diploid, systematic mutation set PMID:29768403
- LRG1: null, heterozygous diploid, competitive growth, turbidostat growth in FPM medium, Relative growth score: -0.0016 PMID:22244311
- ORA1: null, heterozygous diploid, competitive growth, turbidostat growth in FPM medium, Relative growth score: -0.0051 PMID:22244311; null, heterozygous diploid, competitive growth, conditions that mimic Phase II of a batch fermentation (equi PMID:24040173
- YER187W: null, heterozygous diploid, competitive growth, turbidostat growth in FPM medium, Relative growth score: -0.004 PMID:22244311
- MIG2: null, heterozygous diploid, competitive growth, turbidostat growth in FPM medium, Relative growth score: -0.0037 PMID:22244311
- GIS4: null, heterozygous diploid, competitive growth, turbidostat growth in FPM medium, Relative growth score: -0.0069 PMID:22244311; null, heterozygous diploid, competitive growth, conditions that mimic Phase I of a batch fermentation (equiv PMID:24040173
- KAE1: null, heterozygous diploid, competitive growth, turbidostat growth in FPM medium, Relative growth score: -0.0035 PMID:22244311; null, heterozygous diploid, systematic mutation set PMID:29768403
- ERG9: null, heterozygous diploid, systematic mutation set PMID:29768403
- GZF3: null, heterozygous diploid, competitive growth, turbidostat growth in FPM medium, Relative growth score: -0.0045 PMID:22244311
- ITT1: null, heterozygous diploid, competitive growth, conditions that mimic Phase I of a batch fermentation (equiv PMID:24040173
- FOL2: null, heterozygous diploid, systematic mutation set PMID:29768403
- YMR172C-A: null, heterozygous diploid, competitive growth, turbidostat growth in FPM medium, Relative growth score: -0.0066 PMID:22244311
- ELM1: null, heterozygous diploid, competitive growth, turbidostat growth in FPM medium, Relative growth score: -0.0031 PMID:22244311
- DIC1: null, heterozygous diploid, competitive growth, turbidostat growth in FPM medium, Relative growth score: -0.0048 PMID:22244311
- HMX1: null, heterozygous diploid, competitive growth, turbidostat growth in FPM medium, Relative growth score: -0.0038 PMID:22244311
- YBR178W: null, heterozygous diploid, competitive growth, turbidostat growth in FPM medium, Relative growth score: -0.0051 PMID:22244311
- NAM8: null, heterozygous diploid, competitive growth, turbidostat growth in FPM medium, Relative growth score: -0.0035 PMID:22244311
- LIA1: null, heterozygous diploid, competitive growth, turbidostat growth in FPM medium, Relative growth score: -0.0044 PMID:22244311
- PTC2: null, heterozygous diploid, competitive growth, turbidostat growth in FPM medium, Relative growth score: -0.0033 PMID:22244311
- OXA1: null, heterozygous diploid, competitive growth, turbidostat growth in FPM medium, Relative growth score: -0.0059 PMID:22244311
- HIR3: null, heterozygous diploid, competitive growth, turbidostat growth in FPM medium, Relative growth score: -0.0031 PMID:22244311
- MNE1: null, heterozygous diploid, competitive growth, turbidostat growth in FPM medium, Relative growth score: -0.0057 PMID:22244311
- CSI1: null, heterozygous diploid, competitive growth, turbidostat growth in FPM medium, Relative growth score: -0.008 PMID:22244311
- TRZ1: null, heterozygous diploid, competitive growth, turbidostat growth in FPM medium, Relative growth score: -0.0036 PMID:22244311
- SEC15: null, heterozygous diploid, systematic mutation set PMID:29768403
- SUC2: null, heterozygous diploid, competitive growth, turbidostat growth in FPM medium, Relative growth score: -0.0035 PMID:22244311
- GPM3: null, heterozygous diploid, competitive growth, turbidostat growth in FPM medium, Relative growth score: -0.0053 PMID:22244311
- DAD1: null, heterozygous diploid, competitive growth, turbidostat growth in FPM medium, Relative growth score: -0.0031 PMID:22244311; null, heterozygous diploid, systematic mutation set PMID:29768403
- YHM2: null, heterozygous diploid, competitive growth, turbidostat growth in FPM medium, Relative growth score: -0.0049 PMID:22244311
- RIM8: null, heterozygous diploid, competitive growth, turbidostat growth in FPM medium, Relative growth score: -0.0036 PMID:22244311
- SAM4: null, heterozygous diploid, competitive growth, turbidostat growth in FPM medium, Relative growth score: -0.0172 PMID:22244311
- TUB4: null, heterozygous diploid, competitive growth, turbidostat growth in FPM medium, Relative growth score: -0.0031 PMID:22244311
- DHR2: null, heterozygous diploid, competitive growth, turbidostat growth in FPM medium, Relative growth score: -0.0051 PMID:22244311
- SWC3: null, heterozygous diploid, competitive growth, turbidostat growth in FPM medium, Relative growth score: -0.0086 PMID:22244311
- YPL113C (glyoxylate reductase): null, heterozygous diploid, competitive growth, turbidostat growth in FPM medium, Relative growth score: -0.0039 PMID:22244311
- BUG1: null, heterozygous diploid, competitive growth, turbidostat growth in FPM medium, Relative growth score: -0.0033 PMID:22244311
- TFB3: null, heterozygous diploid, competitive growth, turbidostat growth in FPM medium, Relative growth score: -0.0037 PMID:22244311; null, heterozygous diploid, competitive growth, conditions that mimic Phase II of a batch fermentation (equi PMID:24040173; null, heterozygous diploid, systematic mutation set PMID:29768403
- BAS1: null, heterozygous diploid, competitive growth, turbidostat growth in FPM medium, Relative growth score: -0.0035 PMID:22244311
- CEP3: null, heterozygous diploid, systematic mutation set PMID:29768403
- RPL24A: null, heterozygous diploid, competitive growth PMID:15716499; null, heterozygous diploid, competitive growth, turbidostat growth in FPM medium, Relative growth score: -0.0179 PMID:22244311
- YAL037W: null, heterozygous diploid, competitive growth, turbidostat growth in FPM medium, Relative growth score: -0.0085 PMID:22244311
- FUB1: null, heterozygous diploid, competitive growth, turbidostat growth in FPM medium, Relative growth score: -0.0162 PMID:22244311
- YNL303W: null, heterozygous diploid, competitive growth, turbidostat growth in FPM medium, Relative growth score: -0.0046 PMID:22244311
- FDC1: null, heterozygous diploid, competitive growth, turbidostat growth in FPM medium, Relative growth score: -0.0036 PMID:22244311
- ERD1: null, heterozygous diploid, competitive growth, turbidostat growth in FPM medium, Relative growth score: -0.004 PMID:22244311
- URA2 (bifunctional carbamoylphosphate synthetase/aspartate transcarbamylase): null, heterozygous diploid, competitive growth, turbidostat growth in FPM medium, Relative growth score: -0.0175 PMID:22244311
- ERP5: null, heterozygous diploid, competitive growth, turbidostat growth in FPM medium, Relative growth score: -0.0048 PMID:22244311
- PHO92: null, heterozygous diploid, competitive growth, turbidostat growth in FPM medium, Relative growth score: -0.0023 PMID:22244311
- HRT3: null, heterozygous diploid, competitive growth, conditions that mimic Phase II of a batch fermentation (equi PMID:24040173
- RPL14A: null, heterozygous diploid, competitive growth PMID:15716499; null, heterozygous diploid, competitive growth, turbidostat growth in FPM medium, Relative growth score: -0.0211 PMID:22244311
- SEC13: null, heterozygous diploid, competitive growth, turbidostat growth in FPM medium, Relative growth score: -0.0039 PMID:22244311

Further genes annotated to more specific terms (7):
NDE1, YPK1, MUP3, KOG1, YBL065W, TCO89, PDR1
